# GO0018345 protein palmitoylation

Organism: Homo sapiens
Source: miEAA, miRWalk GO mature

microRNAs (11):
- hsa-miR-122-5p
- hsa-miR-132-3p
- hsa-miR-148b-3p
- hsa-miR-192-5p
- hsa-miR-193b-3p
- hsa-miR-215-5p
- hsa-miR-29c-3p
- hsa-miR-30b-5p
- hsa-miR-335-5p
- hsa-miR-7-5p
- hsa-miR-98-5p
